Electron transport complex III (Complex III)
Therapeutic Target Database, successful target

Gene: CYC1-MT-CYB
Synonyms: Cytochrome bc1 complex; CoQH2-cytochrome c reductase
Function: Produces a transmembrane proton electrochemical gradient as a result of the redox reactions

Drugs by highest clinical status
Approved: Tafenoquine (inhibitor)
